Organism: Homo sapiens
Source: Enrichr library Virus-Host PPI P-HIPSTer 2020
Set type: human proteins that interact, or are predicted to interact, with a virus or viral protein
Resource: http://phipster.org/

Genes (9):
TOM1, GGA3, GGA1, STAM, GGA2, HGS, TOM1L1, TOM1L2, STAM2

Gene set: Horsepox virus HSPV146a
